Gene set: ttc19
Species: Homo sapiens
Database: Harmonizome dataset GeneRIF Biological Term Annotations
Description: tetratricopeptide repeat domain 19. This gene encodes a protein with a tetratricopeptide repeat (TPR) domain containing several TPRs of about 34 aa each. These repeats are found in a variety of organisms including bacteria, fungi and plants, and are involved in a variety of functions including protein-protein interactions. This protein is embedded in the inner mitochondrial membrane and is involved in the formation of the mitochondrial respiratory chain III. It has also been suggested that this protein plays a role in cytokinesis. Mutations in this gene cause mitochondrial complex III deficiency. Alternatively spliced transcript variants have been found for this gene. [provided by RefSeq, Sep 2012] (NCBI Entrez Gene Database, 54902)
Set type: biological term
Association: gene-biological term associations from literature-supported statements describing functions of genes
Measurement: association by literature curation

Genes (3):
KIF13A, TTC19, ZFYVE26
